chromatin (GO:0000785)
Caenorhabditis elegans, WormEnrichr library GO Cellular Component 2018

Set type: genes annotated to a Gene Ontology cellular component

Genes (74):
- ama-1 (DNA-directed RNA polymerase II subunit RPB1)
- atm-1 (Serine/threonine-protein kinase ATM)
- C27F2.10 (PCI domain-containing protein 2 homolog)
- cdk-12 (Cyclin-dependent kinase 12)
- cdk-2 (Cyclin-dependent kinase 2;cyclin-dependent kinase)
- cdk-9 (putative cyclin-dependent kinase 9)
- cec-10 (Chromo domain-containing protein)
- cye-1 (G1/S-specific cyclin-E)
- dpff-1 (Zinc finger protein dpff-1)
- dscc-1 (Sister chromatid cohesion protein DCC1)
- emb-5 (Suppressor of Ty 6 homolog)
- evl-14 (Cnd1 domain-containing protein)
- gei-17 (E3 SUMO-protein ligase gei-17)
- gsp-3 (Serine/threonine-protein phosphatase PP1-gamma)
- gsp-4 (Serine/threonine-protein phosphatase PP1-delta)
- hat-1 (Histone acetyltransferase type B catalytic subunit)
- him-1 (Structural maintenance of chromosomes protein 1)
- him-17 (High Incidence of Males (increased X chromosome loss))
- hira-1 (Protein HIRA;Protein HIRA-like C-terminal domain-containing protein)
- his-11 (Histone H2B 1)
- his-3 (Histone H2A)
- his-35 (Histone H2A)
- his-44 (Histone H2B 1)
- hpr-17 (uncharacterized protein)
- htas-1 (Histone H2A)
- htp-3 (HORMA domain-containing protein)
- htz-1 (Histone H2A.V)
- hus-1 (Checkpoint protein)
- isw-1 (Chromatin-remodeling complex ATPase chain isw-1)
- jmjd-3.1 (JmjC domain-containing protein;Lysine-specific demethylase jmjd-3.1)
- jmjd-3.2 (JmjC domain-containing protein)
- jmjd-3.3 (JmjC domain-containing protein)
- jun-1 (BZIP domain-containing protein;Transcription factor jun-1)
- knl-1 (Outer kinetochore KNL1 complex subunit knl-1)
- let-858 (Pre-mRNA-splicing factor CWC22 homolog)
- lin-35 (Retinoblastoma-like protein homolog lin-35)
- lin-61 (Protein lin-61)
- lsy-12 (Histone acetyltransferase lsy-12)
- mau-2 (Maternal uncoordinated protein 2)
- mei-1 (Meiotic spindle formation protein mei-1)
- mre-11 (Double-strand break repair protein mre-11)
- mys-1 (Histone acetyltransferase Tip60 homolog)
- mys-2 (Histone acetyltransferase)
- mys-4 (Histone acetyltransferase)
- pafo-1 (RNA polymerase II-associated factor 1 homolog)
- pat-9 (C2H2-type domain-containing protein;Zinc finger protein pat-9)
- phf-10 (PHD finger protein 10;PHD-type domain-containing protein)
- R02C2.1 (Protein kinase domain-containing protein)
- rad-50 (DNA repair protein rad-50;Zinc-hook domain-containing protein)
- rec-8 (Meiotic recombination protein rec-8)
- rsr-2 (SRRM2 protein homolog rsr-2)
- scc-2 (Nipped-B-like protein scc-2)
- scc-3 (Cohesin subunit scc-3)
- set-27 (protein-histidine N-methyltransferase)
- sig-7 (Peptidyl-prolyl cis-trans isomerase sig-7)
- sin-3 (Paired amphipathic helix protein sin-3)
- smc-3 (Structural maintenance of chromosomes protein 3)
- smz-1 (PDZ domain-containing protein)
- smz-2 (PDZ domain-containing protein)
- spch-1 (SPerm CHromatin enriched)
- spch-2 (SPerm CHromatin enriched)
- spch-3 (SPerm CHromatin enriched)
- tag-343 (RNA polymerase II-associated factor 1 homolog)
- tim-1 (Protein timeless homolog)
- tipn-1 (Protein TIPIN homolog)
- tlk-1 (Protein kinase domain-containing protein;Serine/threonine-protein kinase tousled-like 1)
- ubc-1 (Ubiquitin-conjugating enzyme E2 1)
- ubc-12 (NEDD8-conjugating enzyme ubc-12)
- unc-3 (Transcription factor unc-3)
- utx-1 (JmjC domain-containing protein)
- vrk-1 (Serine/threonine-protein kinase VRK1)
- Y47G6A.9 (DNA-directed RNA polymerase III subunit)
- zfp-1 (Zinc finger protein zfp-1)
- ztf-17 (Zinc finger transcription factor family protein 17)
